Organism: Mus musculus
Source: miEAA, miRWalk GO mature

microRNAs (15):
mmu-let-7b-5p mmu-miR-122-5p mmu-miR-124-3p mmu-miR-15a-5p mmu-miR-17-5p mmu-miR-181a-5p mmu-miR-26a-5p mmu-miR-297a-5p mmu-miR-301b-3p mmu-miR-340-5p mmu-miR-425-5p mmu-miR-466h-5p mmu-miR-541-5p mmu-miR-758-3p mmu-miR-9-5p

microRNA set: GO0001824 blastocyst development
